Organism: Homo sapiens
Source: Human Protein Atlas

Genes (338):
ADD2 TMSB4X PLEKHG1 MEOX1 CASQ2 CLEC14A SV2B HOXD8 PLPPR4 HEYL GPR85 CYYR1 ADAMTS1 SLFN11 GJA4 JAG1 SHANK3 RELL1 ADCY4 SH2D3C IGFBP7 SSTR2 NOSTRIN GUCY1B1 LGI4
PHLDB2 APOLD1 ERFE SNRK TMEM255B TRPV2 PLS3 TPM3 OR51E2 KALRN TOX2 SEPTIN7 ADGRL4 NOX4 PDE2A S1PR1 TSPAN7 SEMA6B MLKL RAPGEF5 TJP1 CASP10 HDAC9 DOCK6 SCARB1
TTLL10 EPB41L4A ERG TCF4 TCF21 SDCBP MYO1B ZNF385D TMEM273 AP1S2 ANK1 FILIP1 SEC14L1 GIPC3 NMNAT2 EBF3 SMAD7 KLF11 ACER2 IL3RA KIF17 LRRC32 TBX2 ARHGEF15 ESAM
NAV1 HLX KCNAB1 STEAP4 PCDH12 KLF4 MSN FLI1 CDH5 SH2B3 MYOCD PARM1 LIMS2 AVPR2 ICAM2 SPARCL1 TRPC3 PICALM DOCK9 KLHL5 DYSF CPNE8 GMFG ELK3 CYSTM1
ADPRH THBD NRP1 UVRAG ENPP4 EMCN CLEC1A LRRC8C KCNS2 HSD17B13 SYT11 CCDC85A PCDH17 ZNF366 RAP1B PROKR1 EIF5A2 BCL6B TNFRSF8 PRR29 DCBLD1 RASGRF2 GNAZ BST2 RFTN1
A2M ENPEP ACKR1 DRD1 TSPAN18 TNFRSF1B FAM162B ANGPT2 ADAMTS4 SOX17 CCDC178 MCTP1 DLL4 SUCNR1 AQP1 GPR176 GNAI2 RPS6KA3 LDB2 RBP7 GNG11 COL25A1 CCL14 GPR4 PEAR1
TDRD10 ADGRB3 NRN1 GARRE1 ZEB1 THSD7A MFAP3 COX4I2 DIAPH2 CYGB ELMO1 FGD5 PRRG1 RAB3C SHE SOX7 CYSLTR1 PLPP1 RALB CLIC5 RASIP1 PEA15 DLC1 UBA2 ARHGAP17
ABLIM2 EBF2 BAALC TMCC3 ANKRD29 GIMAP5 PLA1A GIMAP8 DOC2B ASAP1 KANK3 TM6SF1 NRARP EPHA3 REM1 NOCT S100A10 CLDN5 COXFA4L2 WNT11 PALM2AKAP2 GIMAP4 IRAG2 AKAP12 CD93
FKBP1A PRDM16 STOM GBP4 RCAN2 PLSCR4 ETS1 STK10 EPAS1 PML C11orf96 CCDC3 GIPC2 PLN PDE1A ARHGAP31 RDX MCF2L ANO2 JCAD FLT1 SYNPO2 INF2 NEURL1B PHACTR2
KCTD12 KLHL30 GIMAP1 CASKIN2 CTTNBP2NL ENPP2 TMC7 KL MEOX2 SOX18 NR5A2 CCRL2 NLRP1 FAM124B ADGRF5 VEGFC TBC1D1 KCNJ8 GABRA2 ADRA2C LRCH2 TLL1 TEK ADAMTS9 AVPR1A
RNF182 BMX ABLIM3 SHISA3 PDE3A NRP2 MAP4K4 FHL5 BMP6 ADAMTS18 FAM241A PECAM1 STARD8 CLIC2 ST6GALNAC3 TAMALIN PREX2 PLXNA2 FFAR2 FAM124A ENG CCM2L PTPRB ELOVL7 CDC42EP3
NOTCH3 SLC35G2 EYA4 MMRN2 AGMO TRIB2 HEY1 NOTCH4 ROBO4 VWF LBR FYN RAMP3 GRK5 RIPOR1 CEP112 HEG1 NOVA2 KDR SELP FOXF1 CADM2 ITGA1 MYCT1 CHSY3
ELF4 SCARF1 A4GALT HLA-E SRGN SRL KCNA5 NOS3 SHROOM4 DIPK2B CAVIN2 IFI27 SBK3 SYNPO WARS1 LRMDA STEAP1B SLCO3A1 MRGPRF EPS8 ST8SIA4 ECSCR EGFL7 CDH6 FEZ2
GUCY1A2 ARAP3 SPECC1 PLVAP LAMA4 TACR1 MECOM MEF2C FCHSD2 IL6 TIE1 FRMD3 ACSL5

Gene class: Breast - Endothelial cells (cell type enriched in tissue)
